# regulation of protein localization to nucleus

Organism: Sus scrofa
Source: Gene Ontology annotations
Aspect: biological process
Evidence codes: IEA electronic annotation

Any process that modulates the frequency, rate or extent of protein localization to nucleus.

Genes annotated directly (3):
- SUMO3 (small ubiquitin like modifier 3): involved in, IEA
- SHH (sonic hedgehog signaling molecule): involved in, IEA
- ATP13A2 (ATPase cation transporting 13A2): involved in, IEA

Further genes annotated to more specific terms (64):
- APOD (apolipoprotein D)
- BAG3 (BAG cochaperone 3)
- CARD10 (caspase recruitment domain family member 10)
- CDH1 (cadherin 1)
- CDK1 (cyclin dependent kinase 1)
- CHP2 (calcineurin like EF-hand protein 2)
- CREBBP (CREB binding protein)
- DMAP1 (DNA methyltransferase 1 associated protein 1)
- DTX3L (deltex E3 ubiquitin ligase 3L)
- EDN1 (endothelin 1)
- EP300 (E1A binding protein p300)
- F2 (coagulation factor II, thrombin)
- FAM170A (family with sequence similarity 170 member A)
- FERMT1 (FERM domain containing kindlin 1)
- FERMT2 (FERM domain containing kindlin 2)
- HCLS1 (hematopoietic cell-specific Lyn substrate 1)
- HDAC3 (histone deacetylase 3)
- HYAL2 (hyaluronidase 2)
- ILRUN (inflammation and lipid regulator with UBA-like and NBR1-like domains)
- INS (insulin)
- IPO5 (importin 5)
- JAK1 (Janus kinase 1)
- JUP (junction plakoglobin)
- LAMTOR5 (late endosomal/lysosomal adaptor, MAPK and MTOR activator 5)
- LARP7 (La ribonucleoprotein 7, transcriptional regulator)
- LATS1 (large tumor suppressor kinase 1)
- LATS2 (large tumor suppressor kinase 2)
- LEP (leptin)
- LIMK2 (LIM domain kinase 2)
- MARK3 (microtubule affinity regulating kinase 3)
- MAVS (mitochondrial antiviral signaling protein)
- MDFIC (MyoD family inhibitor domain containing)
- MFHAS1 (multifunctional ROCO family signaling regulator 1)
- MTOR (mechanistic target of rapamycin kinase)
- NFKBIA (NFKB inhibitor alpha)
- NGFR (nerve growth factor receptor)
- NVL (nuclear VCP like)
- OTUD7B (OTU deubiquitinase 7B)
- PARP9 (poly(ADP-ribose) polymerase family member 9)
- PIK3R1 (phosphoinositide-3-kinase regulatory subunit 1)
- PIK3R2 (phosphoinositide-3-kinase regulatory subunit 2)
- POLR1A (RNA polymerase I subunit A)
- PPP3CB (protein phosphatase 3 catalytic subunit beta)
- PTPN22 (protein tyrosine phosphatase non-receptor type 22)
- RAB23 (RAB23, member RAS oncogene family)
- RAN (RAN, member RAS oncogene family)
- ROCK2 (Rho associated coiled-coil containing protein kinase 2)
- SESN2 (sestrin 2)
- SIN3A (SIN3 transcription regulator family member A)
- TARDBP (TAR DNA binding protein)
- TCF7L2 (transcription factor 7 like 2)
- TERT (telomerase reverse transcriptase)
- TESK1 (testis associated actin remodelling kinase 1)
- TFRC (transferrin receptor)
- TGFB1 (transforming growth factor beta 1)
- TMEM98 (transmembrane protein 98)
- TRIM28 (tripartite motif containing 28)
- TRIM40 (tripartite motif containing 40)
- TYK2 (tyrosine kinase 2)
- UBR5 (ubiquitin protein ligase E3 component n-recognin 5)
- WWTR1 (WW domain containing transcription regulator 1)
- YAP1 (Yes1 associated transcriptional regulator)
- YWHAZ (tyrosine 3-monooxygenase/tryptophan 5-monooxygenase activation protein zeta)
- ZPR1 (ZPR1 zinc finger)

Identifier: GO:1900180
Synonyms: regulation of protein localisation to nucleus; regulation of protein localization in cell nucleus; regulation of protein localization in nucleus
Parent terms: is a regulation of protein localization
Regulates: regulates protein localization to nucleus
Child terms with annotated genes: regulation of protein import into nucleus (27); negative regulation of protein localization to nucleus (17); positive regulation of protein localization to nucleus (46); regulation of protein localization to nucleolus (3); regulation of protein localization to Cajal body (1)
